Organism: Mus musculus
Source: Enrichr library MGI Mammalian Phenotype Level 4 2024
Set type: genes associated with a phenotype
Resource: http://www.informatics.jax.org/

Genes (20):
- Rpl5 (ribosomal protein L5)
- Rab27a (RAB27A, member RAS oncogene family)
- Prf1 (perforin 1 (pore forming protein))
- Atr (ataxia telangiectasia and Rad3 related)
- Faap20 (Fanconi anemia core complex associated protein 20)
- Tinf2 (Terf1 (TRF1)-interacting nuclear factor 2)
- Il18bp (interleukin 18 binding protein)
- Alas2 (aminolevulinic acid synthase 2, erythroid)
- Prkdc (protein kinase, DNA activated, catalytic polypeptide)
- Ssbp2 (single-stranded DNA binding protein 2)
- Trp53 (transformation related protein 53)
- Rad50 (RAD50 double strand break repair protein)
- Rpl27a (ribosomal protein L27A)
- Stx11 (syntaxin 11)
- Ifng (interferon gamma)
- Vegfa (vascular endothelial growth factor A)
- Erg (ETS transcription factor)
- Sipa1 (signal-induced proliferation associated gene 1)
- Inha (inhibin alpha)
- Zfp36l2 (zinc finger protein 36, C3H type-like 2)

Gene set: Pancytopenia MP:0005152
